Organism: Homo sapiens
Source: miEAA, miRWalk GO mature

microRNAs (143):
hsa-let-7a-5p, hsa-let-7b-5p, hsa-let-7c-5p, hsa-let-7d-5p, hsa-let-7e-5p, hsa-let-7f-5p, hsa-let-7g-5p, hsa-let-7i-5p, hsa-miR-1-3p, hsa-miR-100-5p, hsa-miR-101-3p, hsa-miR-103a-3p, hsa-miR-106a-5p, hsa-miR-106b-5p, hsa-miR-107, hsa-miR-10a-5p, hsa-miR-10b-5p, hsa-miR-1180-3p, hsa-miR-122-5p, hsa-miR-1224-5p, hsa-miR-1226-3p, hsa-miR-1227-3p, hsa-miR-1229-3p, hsa-miR-124-3p, hsa-miR-125a-5p,
hsa-miR-125b-5p, hsa-miR-128-3p, hsa-miR-1295a, hsa-miR-1301-3p, hsa-miR-1303, hsa-miR-1307-3p, hsa-miR-130b-3p, hsa-miR-130b-5p, hsa-miR-132-3p, hsa-miR-133a-3p, hsa-miR-135a-5p, hsa-miR-137-3p, hsa-miR-138-5p, hsa-miR-140-3p, hsa-miR-141-3p, hsa-miR-142-3p, hsa-miR-143-3p, hsa-miR-145-5p, hsa-miR-146a-5p, hsa-miR-149-5p, hsa-miR-151a-5p, hsa-miR-155-5p, hsa-miR-15a-5p, hsa-miR-15b-5p, hsa-miR-16-5p,
hsa-miR-17-3p, hsa-miR-17-5p, hsa-miR-181a-5p, hsa-miR-182-5p, hsa-miR-183-5p, hsa-miR-185-5p, hsa-miR-186-5p, hsa-miR-18a-3p, hsa-miR-1908-5p, hsa-miR-1915-5p, hsa-miR-192-5p, hsa-miR-193b-3p, hsa-miR-194-5p, hsa-miR-195-5p, hsa-miR-196a-5p, hsa-miR-196b-5p, hsa-miR-197-3p, hsa-miR-19b-3p, hsa-miR-200a-3p, hsa-miR-200c-3p, hsa-miR-204-5p, hsa-miR-20a-5p, hsa-miR-20b-5p, hsa-miR-21-5p, hsa-miR-215-5p,
hsa-miR-22-3p, hsa-miR-221-3p, hsa-miR-222-3p, hsa-miR-24-3p, hsa-miR-25-3p, hsa-miR-26b-5p, hsa-miR-27a-3p, hsa-miR-28-5p, hsa-miR-296-3p, hsa-miR-29b-3p, hsa-miR-301a-3p, hsa-miR-30a-5p, hsa-miR-30b-5p, hsa-miR-30c-5p, hsa-miR-31-5p, hsa-miR-3176, hsa-miR-320a-3p, hsa-miR-320b, hsa-miR-320c, hsa-miR-324-3p, hsa-miR-324-5p, hsa-miR-326, hsa-miR-330-3p, hsa-miR-331-3p, hsa-miR-335-5p,
hsa-miR-337-3p, hsa-miR-33a-5p, hsa-miR-340-5p, hsa-miR-342-3p, hsa-miR-34a-5p, hsa-miR-3605-3p, hsa-miR-361-5p, hsa-miR-363-3p, hsa-miR-365a-3p, hsa-miR-375-3p, hsa-miR-378a-3p, hsa-miR-3934-5p, hsa-miR-409-3p, hsa-miR-423-5p, hsa-miR-424-5p, hsa-miR-455-3p, hsa-miR-484, hsa-miR-497-5p, hsa-miR-505-3p, hsa-miR-559, hsa-miR-615-3p, hsa-miR-644a, hsa-miR-652-3p, hsa-miR-661, hsa-miR-7-5p,
hsa-miR-708-5p, hsa-miR-744-5p, hsa-miR-760, hsa-miR-769-3p, hsa-miR-877-3p, hsa-miR-877-5p, hsa-miR-9-5p, hsa-miR-92a-1-5p, hsa-miR-92a-3p, hsa-miR-92b-3p, hsa-miR-93-3p, hsa-miR-93-5p, hsa-miR-935, hsa-miR-940, hsa-miR-98-5p, hsa-miR-99a-5p, hsa-miR-99b-3p, hsa-miR-99b-5p

microRNA set: GO0006928 cellular component movement
